Compounds and their targets, Probes & Drugs
Organism: Homo sapiens

PD150455: DRD1
PIPRADROL: DRD1 (agonist); DRD5 (agonist)
dihydrexidine: DRD1 (agonist, inhibitor; biochemical pActivity 8.0)
UCM-1306: DRD1 (allosteric modulator; biochemical pActivity 7.22; cellular pActivity 7.22)
ODAPIPAM: DRD1 (antagonist)
BERUPIPAM: DRD1 (antagonist)
[125I]SCH23982: DRD1 (antagonist; biochemical pActivity 9.5)
PD180803: DRD1 (biochemical pActivity 4.01); DRD2 (biochemical pActivity 5.72)
NOR-ROEFRACTINE: DRD1 (biochemical pActivity 4.48); DRD2 (biochemical pActivity 5.3)
PD092951: DRD1 (biochemical pActivity 4.52); DRD2 (biochemical pActivity 4.4)
PD092270: DRD1 (biochemical pActivity 4.65); DRD2 (biochemical pActivity 5.17)
fosinopril: DRD1 (biochemical pActivity 4.67); ABCB11 (biochemical pActivity 4.96); ACE (inhibitor; biochemical pActivity 9.0; drug target)
LERGOTRILE: DRD1 (biochemical pActivity 4.98); DRD2 (biochemical pActivity 4.98); HTR6 (agonist; biochemical pActivity 7.4)
PF-04475866: DRD1 (biochemical pActivity 5.0); HRH4 (biochemical pActivity 5.0); PTGER2 (biochemical pActivity 5.89)
BAY_786: DRD1 (biochemical pActivity 5.0); TMEM97 (biochemical pActivity 5.7); GNRHR (biochemical pActivity 5.62)
BAY-0361: DRD1 (biochemical pActivity 5.02); PIP4K2A (biochemical pActivity 6.57)
PD092258: DRD1 (biochemical pActivity 5.07); DRD2 (biochemical pActivity 5.09)
PD092274: DRD1 (biochemical pActivity 5.14)
PD092943: DRD1 (biochemical pActivity 5.17)
PD092260: DRD1 (biochemical pActivity 5.18); DRD2 (biochemical pActivity 5.01)
PD092283: DRD1 (biochemical pActivity 5.19)
PD092947: DRD1 (biochemical pActivity 5.19); DRD2 (biochemical pActivity 5.05)
(R)-PPHT hydrochloride: DRD1 (biochemical pActivity 5.19); DRD2 (biochemical pActivity 7.22)
PD092264: DRD1 (biochemical pActivity 5.2); DRD2 (biochemical pActivity 4.72)
(+)-(1R,1'S)-thaligrisine hydrochloride: DRD1 (biochemical pActivity 5.25); DRD2 (biochemical pActivity 7.57)
TL 99 hydrobromide: DRD1 (biochemical pActivity 5.27; cellular pActivity 5.34); DRD2 (biochemical pActivity 6.47)
PD092941: DRD1 (biochemical pActivity 5.32); DRD2 (biochemical pActivity 6.14)
NORSTEPHALAGINE: DRD1 (biochemical pActivity 5.32); SLC6A3 (biochemical pActivity 5.85); DRD2 (biochemical pActivity 4.57)
PD092280: DRD1 (biochemical pActivity 5.37); DRD2 (biochemical pActivity 4.89)
PD092935: DRD1 (biochemical pActivity 5.53); DRD2 (biochemical pActivity 6.56)
N-0923: DRD1 (biochemical pActivity 5.66); DRD5 (biochemical pActivity 6.01)
PD182692: DRD1 (biochemical pActivity 5.71)
(S)-RETICULINE: DRD1 (biochemical pActivity 5.75); DRD2 (biochemical pActivity 6.33); BCHE (biochemical pActivity 4.19)
PD092090: DRD1 (biochemical pActivity 5.77)
PD178220: DRD1 (biochemical pActivity 5.77); DRD2 (biochemical pActivity 7.36); DRD3 (cellular pActivity 6.89)
PD182685: DRD1 (biochemical pActivity 5.78)
PD182686: DRD1 (biochemical pActivity 5.82)
MCL-516: DRD1 (biochemical pActivity 5.83; cellular pActivity 6.94); DRD2 (biochemical pActivity 6.72); HTR1A (cellular pActivity 6.82)
(+)-(1R,1'S)-berbamunine hydrochloride: DRD1 (biochemical pActivity 5.98); DRD2 (biochemical pActivity 6.52)
TREPIPAM: DRD1 (biochemical pActivity 6.31)
